Panel: Mendeliome (part 22 of 24)
Species: Homo sapiens
Database: PanelApp Australia gene panels (green: diagnostic grade; amber: borderline; red: low evidence)
Description: This panel was developed and is maintained by VCGS, and contains genes currently associated with Mendelian gene disorders. This excludes genes listed in the Incidentalome. It is a consensus panel used by RMH.

Genes on the panel, continued:
- SPPL2A: green, (biallelic; Immunodeficiency 86, mycobacteriosis MIM#619549) PMID:30127434 PMID:37931111
- CAPN10: red, (unknown; {Diabetes mellitus, noninsulin-dependent 1}	601283) PMID:31791003 PMID:31292430
- NCAPD3 (non-SMC condensin II complex subunit D3): amber, (biallelic; Microcephaly 22, primary, autosomal recessive, MIM# 617984) PMID:27737959
- DNAH9: green, (biallelic; Ciliary dyskinesia, primary, 40, MIM# 618300) PMID:30471717 PMID:30471718
- CEACAM16: green, (both monoallelic and biallelic; Deafness, autosomal dominant 4B, MIM# 614614; Deafness, autosomal recessive 113, MIM# 618410) PMID:21368133 PMID:22544735
- DNMT3B (DNA methyltransferase 3 beta): green, (biallelic; Immunodeficiency-centromeric instability-facial anomalies syndrome 1 MIM# 242860; facial dysmorphic features) PMID:20587527 PMID:10555141
- FERMT3: green, (biallelic; Leukocyte adhesion deficiency, type III, MIM# 612840) PMID:19234460 PMID:19064721
- GRIK2: green, (both monoallelic and biallelic; Intellectual developmental disorder, autosomal recessive 6 MIM#611092; Neurodevelopmental disorder with impaired language and ataxia and with or without seizure) PMID:34375587 PMID:17847003
- BOLA3: green, (biallelic; Multiple mitochondrial dysfunctions syndrome 2 with hyperglycinemia, MIM# 614299) PMID:30302924 PMID:29654549
- EIF3I: amber, (monoallelic; complex neurodevelopmental disorder MONDO:0100038)
- CLIC5: green, (biallelic; Autosomal recessive nonsyndromic hearing loss 103, MONDO:0014469) PMID:24781754 PMID:17021174
- CEP19 (centrosomal protein 19): amber, (biallelic; Morbid obesity and spermatogenic failure MIM#615703; Bardet-Biedl syndorme) PMID:29127258 PMID:24268657
- RUSC2: amber, (biallelic; Intellectual developmental disorder, autosomal recessive 61 MIM#617773) PMID:36553572 PMID:27612186
- CATIP: red, (biallelic; Spermatogenic failure 54, MIM#	619379) PMID:32503832
- NCR3: red, (unknown)
- EIF4A3: green, (biallelic; Robin sequence with cleft mandible and limb anomalies, MIM# 268305; Richieri-Costa-Pereira syndrome) PMID:24360810
- GNB5 (G protein subunit beta 5): green, (biallelic; gnb5-related intellectual disability-cardiac arrhythmia syndrome MONDO:0014953; Lodder-Merla syndrome, type 1, with impaired intellectual development and cardia) PMID:27523599 PMID:27677260
- PMPCB: green, (biallelic; Multiple mitochondrial dysfunctions syndrome 6, MIM# 617954) PMID:29576218
- NR0B1: green, (x-linked; Adrenal hypoplasia, congenital (MIM# 300200); 46XY sex reversal 2, dosage-sensitive, MIM#	300018) PMID:19508677 PMID:26030781
- SACK1H: green, (monoallelic; Amelogenesis imperfecta, type IIIA MIM#130900) PMID:18484629 PMID:19407157
- NLRP2: green, (both monoallelic and biallelic (but biallelic mutations cause a more severe disease form); Oocyte/zygote/embryo maturation arrest 18, MONDO:0957230) PMID:30877238 PMID:19300480
- RPS26: green, (monoallelic; Diamond-Blackfan anemia 10, MIM# 613309; MONDO:0013217) PMID:20116044 PMID:23812780
- GFPT1: green, (biallelic; Myasthenia, congenital, 12, with tubular aggregates, 610542; Limb-girdle congenital myasthenic syndrome) PMID:21310273 PMID:30635494
- KIF1B: red, (both monoallelic and biallelic; Charcot-Marie-Tooth disease, type 2A1 MIM#118210; Hypotonia, coloboma, hypoplasia of the corpus callosum, severe neurodevelopmental delay) PMID:33710394 PMID:11389829
- CTNNB1: green, (monoallelic; Exudative vitreoretinopathy 7, MIM# 617572; Neurodevelopmental disorder with spastic diplegia and visual defects, MIM# 615075) PMID:25326669 PMID:29435196
- PKD1: green, (both monoallelic and biallelic (but biallelic mutations cause a more severe disease form); Polycystic kidney disease 1, MIM# 173900)
- B3GNT4: red, (biallelic; Hereditary neurological disease, MONDO:0100545, B3GNT4-related) PMID:41444428
- BBS7: green, (biallelic; Bardet-Biedl syndrome 7, MIM# 615984; MONDO:0014435) PMID:12567324 PMID:21937992
- ZC3H14: amber, (biallelic; Mental retardation, autosomal recessive 56; OMIM# 617125) PMID:21734151 PMID:28666327
- LIFR: green, (both monoallelic and biallelic; Stuve-Wiedemann syndrome/Schwartz-Jampel type 2 syndrome, MIM#	601559; CAKUT) PMID:14740318 PMID:20447141
- TENT5A: green, (biallelic; Osteogenesis imperfecta, type XVIII MIM#617952) PMID:29358272
- ZNF699: green, (biallelic; DEGCAGS syndrome, MIM# 619488) PMID:33875846
- P4HB (prolyl 4-hydroxylase subunit beta): green, (monoallelic; Cole-Carpenter syndrome 1, MIM#112240) PMID:30063094 PMID:29263160
- PRG4: green, (biallelic; Camptodactyly-arthropathy-coxa vara-pericarditis syndrome, MIM# 208250) PMID:10545950 PMID:29397575
- PYROXD1: green, (biallelic; Myopathy, myofibrillar, 8 , MIM#617258) PMID:27745833
- RELN: green, (both monoallelic and biallelic; Lissencephaly 2 (Norman-Roberts type), MIM# 257320; {Epilepsy, familial temporal lobe, 7}, MIM#	616436) PMID:32001840 PMID:35769015
- GIPC3: green, (biallelic; Deafness, autosomal recessive 15, MIM# 601869) PMID:21326233 PMID:21660509
- TMEM147: green, (biallelic; Neurodevelopmental disorder with facial dysmorphism, absent language, and pseudo-Pelger-Huet anomaly, MIM# 620075)
- DNAJA3: amber, (biallelic; Mitochondrial disease, MONDO:0044970, DNAJA3-related) PMID:34750646 PMID:30770860
- RRAGA: amber, (monoallelic; Cataract, MONDO:0005129, RRAGA-related) PMID:27294265
- RAB14: amber, (monoallelic; Neurodevelopmental disorder MONDO:0700092, RAB14-related) PMID:33057194
- COL4A5 (collagen type IV alpha 5 chain): green, (x-linked; Alport syndrome 1, X-linked, MIM# 301050)
- CYP2A6 (cytochrome P450 family 2 subfamily A member 6): red, (unknown; Coumarin resistance MIM#122700)
- SOS1 (SOS Ras/Rac guanine nucleotide exchange factor 1): green, (monoallelic; ?Fibromatosis, gingival, 1, 135300; Noonan syndrome 4, 610733) PMID:25062969 PMID:17143285
- TUBB4B: green, (monoallelic; Leber congenital amaurosis with early onset deafness, LCAEOD, OMIM #617879; MONDO:0060650) PMID:29198720 PMID:35240325
- ARMC5: green, (monoallelic; ACTH-independent macronodular adrenal hyperplasia 2, MONDO:0014416)
- SCN8A: green, (both monoallelic and biallelic; Developmental and epileptic encephalopathy 13, MIM#614558, dominant and recessive; Myoclonus, familial, 2, MIM# 618364) PMID:31625145 PMID:29726066
- NUP155: red, (biallelic; familial atrial fibrillation MONDO:0018054) PMID:19070573
- NT5E: green, (biallelic; Calcification of joints and arteries, MIM# 211800) PMID:21288095
- PPP2R5D: green, (monoallelic; Houge-Janssens syndrome 1, MIM#616355) PMID:32074998 PMID:26168268
- HDAC9 (histone deacetylase 9): red, (monoallelic; Auriculocondylar syndrome MONDO:0000107) PMID:34750192 PMID:35710300
- SUPT5H: green, (monoallelic; Erythrocyte disorder, MONDO:0044347, SUPT5H-related) PMID:40159794 PMID:36945604
- F12: green, (both monoallelic and biallelic; Factor XII deficiency, MIM# 234000; Hereditary angioedema type 3 MONDO:0012526) PMID:8528215 PMID:10361128
- DHCR24: green, (biallelic; Desmosterolosis, MONDO:0011217)
- TNS2: green, (biallelic; Nephrotic syndrome) PMID:29773874
- OTUD6B: green, (biallelic; Intellectual developmental disorder with dysmorphic facies, seizures, and distal limb anomalies, OMIM #617452) PMID:28343629 PMID:32924626
- SLC27A5 (solute carrier family 27 member 5): red, (unknown)
- HBG2: green, (monoallelic; Fetal hemoglobin quantitative trait locus 1, MIM# 141749; Cyanosis, transient neonatal, MIM# 613977) PMID:26500940
- FARSB: green, (biallelic; Rajab interstitial lung disease with brain calcifications 1 MONDO:0100215) PMID:29573043 PMID:30014610
- SRY: green, (x-linked; 46XX sex reversal 1, MIM# 400045; 46XY sex reversal 1 , MIM#400044) PMID:9143916 PMID:15863672
- OAT: green, (biallelic; Gyrate atrophy of choroid and retina with or without ornithinemia - MIM#258870) PMID:1618792 PMID:2220818
- LYRM7: green, (biallelic; Mitochondrial complex III deficiency, nuclear type 8, MIM#615838)
- VPS51: green, (biallelic; Pontocerebellar hypoplasia, type 13, MIM#	618606) PMID:40565173 PMID:30624672
- EXT1: green, (monoallelic; hereditary multiple osteochondromas MONDO:0005508; exostoses, multiple, type 1 MONDO:0007585) PMID:7550340 PMID:8981950
- RARB: green, (both monoallelic and biallelic; Microphthalmia, syndromic 12, MIM# 615524) PMID:30880327 PMID:30281527
- LHX2: green, (monoallelic; Neurodevelopmental disorder (MONDO: 0700092))
- IQCN: green, (biallelic; Spermatogenic failure 78, #MIM 620170) PMID:36321563 PMID:39872118
- NUP210L: red, (biallelic; spermatogenic failure MONDO:0004983) PMID:20034429 PMID:33332558
- ELP2: green, (biallelic; intellectual disability, autosomal recessive 58 MONDO:0014996) PMID:21937992 PMID:25847581
- RAB3GAP1: green, (biallelic; Warburg micro syndrome 1, MIM# 600118; Martsolf syndrome 2, MIM#	619420) PMID:15696165 PMID:20512159
- MIR183: red, (unknown)
- BLNK: green, (biallelic; Agammaglobulinaemia 4, MIM# 613502) PMID:10583958 PMID:32194234
- AGPS: green, (biallelic; Rhizomelic chondrodysplasia punctata, type 3, MIM# 600121) PMID:9553082 PMID:8611652
- KANK4: amber, (biallelic; Nephrotic syndrome MONDO:0005377, KANK4-related) PMID:25961457
- SLC2A3 (solute carrier family 2 member 3): red, (unknown)
- PTPN13: amber, (biallelic; bone marrow failure syndrome MONDO#0000159, PTPN13-related) PMID:35643866
- SMC1B (structural maintenance of chromosomes 1B): red, (monoallelic; Infertility disorder, MONDO:0005047, SMC1B-related) PMID:40180776 PMID:27603904
- CETP: amber, (both monoallelic and biallelic; Hyperalphalipoproteinemia MIM#143470; Disorders of high density lipoprotein metabolism) PMID:12070157 PMID:2586614
- G6PD: green, (x-linked; Haemolytic anaemia, G6PD deficient (favism), MIM# 300908) PMID:18177777
- NDC1: green, (biallelic; Neurodevelopmental disorder with achalasia, polyneuropathy, and alacrima, MIM# 621328) PMID:39003500 PMID:19782045
- NEU4: red, (biallelic; Hearing loss disorder, MONDO:0005365, NEU4-related) PMID:41833579
- TRPM1: green, (biallelic; Night blindness, congenital stationary (complete), 1C, autosomal recessive, MIM# 613216) PMID:19878917 PMID:19896113
- FAAHP1: red, (unknown; Pain insensitivity) PMID:30929760
- HSD11B2: green, (biallelic; Apparent mineralocorticoid excess, MIM# 218030; MONDO:0009025) PMID:7670488 PMID:9683587
- TPP1: green, (biallelic; Ceroid lipofuscinosis, neuronal, 2, MIM# 204500; MONDO:0008769) PMID:9295267 PMID:18684116
- LMX1A: green, (both monoallelic and biallelic; Deafness, autosomal dominant 7 MIM#601412; non-syndromic hearing loss) PMID:29754270 PMID:32840933
- NUP214: green, (biallelic; Encephalopathy, acute, infection-induced, susceptibility to, 9, MIM# 618426; epileptic encephalopathy) PMID:31178128
- ROR2: green, (both monoallelic and biallelic; Robinow syndrome, autosomal recessive MIM# 268310; hypertelorism) PMID:10932186 PMID:10932187
- TRIM69: red, (both monoallelic and biallelic; Susceptibility to herpes simplex encephalitis) PMID:22105173
- SCNN1A: green, (both monoallelic and biallelic; Liddle syndrome 3 618126, MIM# AD, MONDO:0029132; Bronchiectasis with or without elevated sweat chloride 2, MIM# 613021 AD, MONDO:0013087) PMID:31301676 PMID:28710092
- FFAR4: red, (unknown; {Obesity, susceptibility to} MIM#607514) PMID:22343897 PMID:34043793
- TMPRSS7: red, (biallelic; Neurodevelopmental disorder, TMPRSS7-related) PMID:40796295
- TAC3: green, (biallelic; Hypogonadotropic hypogonadism 10 with or without anosmia, MIM# 614839) PMID:19079066 PMID:20332248
- KRT81 (keratin 81): green, (monoallelic; Monilethrix, MIM# 621169) PMID:9402962 PMID:22628999
- NDST1: green, (biallelic; Mental retardation, autosomal recessive 46 - MIM#616116) PMID:25125150 PMID:21937992
- PITRM1: green, (biallelic; Spinocerebellar ataxia-30 (SCAR30), MIM#619405; intellectual disability) PMID:26697887 PMID:29764912
- PIK3CD: green, (both monoallelic and biallelic; Immunodeficiency 14B, autosomal recessive, MIM# 619281; Immunodeficiency 14A, autosomal dominant, MIM# 615513) PMID:30040974 PMID:30336224
- RS1: green, (x-linked; Retinoschisis, MIM#312700) PMID:15932525 PMID:23453514
- ANO5 (anoctamin 5): green, (both monoallelic and biallelic; Gnathodiaphyseal dysplasia MIM#166260; Miyoshi muscular dystrophy 3 MIM#613319) PMID:32112655
- NAA15: green, (monoallelic; Intellectual developmental disorder, autosomal dominant 50, with behavioral abnormalities - MIM#617787) PMID:33103328 PMID:29656860
- HDAC8: green, (x-linked; Cornelia de Lange syndrome 5, MIM# 300882) PMID:30614194 PMID:24403048
- LPIN2: green, (biallelic; Majeed syndrome, MIM# 609628; Chronic recurrent multifocal osteomyelitis with congenital dyserythropoietic anaemia) PMID:15994876 PMID:33993107
- DPYD (dihydropyrimidine dehydrogenase): green, (biallelic; 5-fluorouracil toxicity 274270; Dihydropyrimidine dehydrogenase deficiency 274270) PMID:29152729
- TBX4: green, (both monoallelic and biallelic (but biallelic mutations cause a more severe disease form); Amelia, posterior, with pelvic and pulmonary hypoplasia syndrome, MIM# 601360; Ischiocoxopodopatellar syndrome with or without pulmonary arterial hypertension, ) PMID:31761294
- STRA6: green, (biallelic; Microphthalmia, isolated, with coloboma 8, MIM# 601186; Microphthalmia, syndromic 9, MIM# 601186) PMID:17273977 PMID:17503335
- RNU6-8: green, (monoallelic; Retinitis pigmentosa MONDO:0019200, RNU6-8-related) PMID:39830270
- ZNF668: amber, (biallelic; Neurodevelopmental disorder with poor growth, large ears, and dysmorphic facies, MIM# 620194) PMID:34313816 PMID:26633546
- TMEM65: amber, (biallelic; Mitochondrial disease, MONDO:0044970, TMEM65-related) PMID:28295037
- EP300: green, (monoallelic; Rubinstein-Taybi syndrome 2 MIM#613684; Menke-Hennekam syndrome 2 MIM#618333) PMID:29460469 PMID:24381114
- TRPM6: green, (biallelic; Hypomagnesaemia 1, intestinal (MIM#602014))
- ACADL: red, (biallelic; Long chain acyl-CoA dehydrogenase deficiency MONDO:0020531) PMID:24591516 PMID:31399326
- PLAG1: green, (monoallelic; Silver-Russell syndrome, MIM#618907) PMID:28796236 PMID:29913240
- POU6F2: amber, (both monoallelic and biallelic; Hypogonadotropic hypogonadism, MONDO:0018555) PMID:37600690
- AHCY (adenosylhomocysteinase): green, (biallelic; Hypermethioninemia with deficiency of S-adenosylhomocysteine hydrolase, MIM#613752) PMID:28779239 PMID:26095522
- GAN: green, (biallelic; Giant axonal neuropathy-1, MIM# 256850) PMID:11062483
- KLF6: red, (unknown)
- AQP5 (aquaporin 5): green, (monoallelic; Palmoplantar keratoderma, Bothnian type MIM#600231) PMID:23830519
- SLC3A2: red, (unknown; Autism) PMID:31701662
- EXOSC5 (exosome component 5): green, (biallelic; Cerebellar ataxia, brain abnormalities, and cardiac conduction defects, MIM# 619576; Short stature) PMID:32504085 PMID:29302074
- KRT16: green, (monoallelic; Palmoplantar keratoderma, nonepidermolytic, focal (MIM#613000); Pachyonychia congenita 1 (MIM#167200)) PMID:8595410 PMID:10839714
- IPO8: green, (biallelic; Vascular aneurysm, immune dysregulation, skeletal anomalies, and skin and joint laxity, MIM# 619472; Loeys-Dietz syndrome-like) PMID:34010604
- MYLK2: red, (monoallelic; Cardiomyopathy, hypertrophic, 1, digenic, 192600) PMID:11733062 PMID:24082139
- SPI1: green, (monoallelic; Agammaglobulinaemia 10, autosomal dominant, MIM# 619707) PMID:33951726
- AFG2B: green, (biallelic; Neurodevelopmental disorder with hearing loss and spasticity, MIM# 619616; Deafness, autosomal recessive 119, MIM# 619615) PMID:34626583
- AKR1C2 (aldo-keto reductase family 1 member C2): red, (biallelic; 46XY sex reversal 8, MIM# 614279; Obesity) PMID:21802064 PMID:25322899
- SPAG9: red, (biallelic; Neurodevelopmental disorder, MONDO:0700092, SPAG9-related) PMID:39846792
- MECP2 (methyl-CpG binding protein 2): green, (x-linked; Rett syndrome, MIM# 312750; Intellectual developmental disorder, X-linked, syndromic 13, MIM# 300055) PMID:32469049
- UBR7: green, (biallelic; Li-Campeau syndrome, MIM# 619189; Intellectual disability) PMID:33340455
- ING1: red, (unknown; Squamous cell carcinoma, head and neck, somatic, MIM# 275355)
- BBIP1: green, (biallelic; Bardet-Biedl syndrome 18, MIM#615995) PMID:24026985 PMID:32055034
- NHLRC1: green, (biallelic; Epilepsy, progressive myoclonic 2B (Lafora) 254780) PMID:21505799 PMID:12958597
- RTEL1 (regulator of telomere elongation helicase 1): green, (both monoallelic and biallelic; Dyskeratosis congenita, autosomal dominant 4 MIM# 615190; Dyskeratosis congenita, autosomal recessive 5 MIM# 615190) PMID:20301779 PMID:23329068
- ATP7A: green, (x-linked; Menkes disease MIM#309400; Occipital horn syndrome MIM#304150) PMID:21221114 PMID:7842019
- ADA: green, (biallelic; Severe combined immunodeficiency due to ADA deficiency, MIM# 102700; MONDO:0007064) PMID:3007108 PMID:3475710
- PDP1: green, (biallelic; Pyruvate dehydrogenase phosphatase deficiency - MIM#608782) PMID:31392110 PMID:19184109
- LORICRIN (loricrin cornified envelope precursor protein): green, (monoallelic; Vohwinkel syndrome with ichthyosis, MIM# 604117) PMID:8673107 PMID:9326398
- RAB5C: green, (monoallelic; Neurodevelopmental disorder MONDO:0700092, RAB5C-related)
- TAPT1: green, (biallelic; Osteochondrodysplasia, complex lethal, Symoens-Barnes-Gistelinck type (MIM#616897)) PMID:26365339 PMID:36697720
- LONP1: green, (both monoallelic and biallelic; CODAS syndrome, MIM#600373; mitochondrial disease (MONDO:0044970), LONP1-related) PMID:31636596 PMID:36353900
- ESRRB: green, (biallelic; Deafness, autosomal recessive 35, MIM#608565) PMID:18179891 PMID:31389194
- STX3: green, (biallelic; Microvillus inclusion disease, MIM#619445; Retinal dystrophy and microvillus inclusion disease, MIM#619446) PMID:24726755 PMID:29266534
- ACTB: green, (monoallelic; Baraitser-Winter syndrome 1 243310; Thrombocytopenia 8, with dysmorphic features and developmental delay, MIM# 620475) PMID:29220674
- ITGB4: green, (both monoallelic and biallelic (but biallelic mutations cause a more severe disease form); Epidermolysis bullosa, junctional 5A, intermediate MIM#619816; Epidermolysis bullosa, junctional 5B, with pyloric atresia MIM#226730) PMID:35822394 PMID:26817667
- CHAMP1: green, (monoallelic; Mental retardation, autosomal dominant 40 (MIM#616579)) PMID:27148580 PMID:26340335
- SLC25A32: green, (biallelic; Exercise intolerance, riboflavin-responsive, MIM# 616839) PMID:26933868 PMID:28443623
- CACNA1I: green, (monoallelic; Neurodevelopmental disorder with variable intellectual disability and speech impairment, with or without seizures (NEDISS), MIM#620114) PMID:33704440
- MYBPC2: red, (biallelic; Fetal akinesia; Hydrops) PMID:32732226
- MYRF: green, (monoallelic; Nanophthalmos 1, MIM# 600165; Cardiac-urogenital syndrome, MIM# 618280) PMID:31048900 PMID:31172260
- ETV2: red, (biallelic; multiple fetal anomalies; congenital heart disease MONDO:000545, ETV2-related) PMID:33359164
- TSR2: red, (x-linked; Diamond-Blackfan anemia 14 with mandibulofacial dysostosis, MIM# 300946) PMID:24942156
- ALDH1B1: red, (monoallelic; Congenital pulmonary airway malformation, MONDO:0016580, ALDH1B1-related) PMID:40988636
- PDCD1: red, (biallelic; Autoimmune disease with susceptibility to mycobacterium tuberculosis, MIM# 	621004) PMID:34183838
- MESP1: amber, (monoallelic; Congenital heart disease MONDO:0005453) PMID:28677747 PMID:28050627
- GALM: green, (biallelic; galactosaemia; type IV galactosaemia MONDO:0030105) PMID:30910422
- GEMIN4 (gem nuclear organelle associated protein 4): green, (biallelic; Neurodevelopmental disorder with microcephaly, cataracts, and renal abnormalities, MIM# 617913) PMID:25558065 PMID:30237576
- PSKH1: green, (biallelic; Cholestasis, progressive familial intrahepatic, 13, MIM# 620962) PMID:39132680
- ALMS1 (ALMS1 centrosome and basal body associated protein): green, (biallelic; Alstrom syndrome MIM#203800)
- BICRA: green, (monoallelic; Coffin-Siris syndrome-12, MIM#619325; Developmental delay, intellectual disability, autism spectrum disorder,behavioral abnormalities, dysmorphic features) PMID:33232675
- PDGFB: green, (monoallelic; Basal ganglia calcification, idiopathic, 5 , MIM#615483) PMID:23913003 PMID:30952898
- ERCC5 (ERCC excision repair 5, endonuclease): green, (biallelic; Cerebrooculofacioskeletal syndrome 3, MIM# 616570 MONDO:0014696 Xeroderma pigmentosum, group G/Cockayne syndrome, MIM# 278780 MONDO:0010216) PMID:30838033 PMID:24700531
- JUP: green, (biallelic; Arrhythmogenic right ventricular dysplasia 12, MIM# 611528; Naxos disease, MIM# 601214) PMID:2945574 PMID:21668431
- MT-TS1 (mitochondrially encoded tRNA serine 1 (UCN)): green, (mitochondrial; Mitochondrial disease (MONDO:0044970), MT-TS1-related) PMID:7669057 PMID:9778262
- KISS1R: green, (biallelic; Hypogonadotropic hypogonadism 8 with or without anosmia (MIM#614837)) PMID:17164310 PMID:31073722
- DPH5 (diphthamide biosynthesis 5): green, (biallelic; Neurodevelopmental disorder with short stature, prominent forehead, and feeding difficulties, MIM# 620070) PMID:35482014
- C9 (complement C9): green, (biallelic; C9 deficiency MIM#613825) PMID:9570574 PMID:9703418
- PC: green, (biallelic; Pyruvate carboxylase deficiency - MIM#266150) PMID:9585612 PMID:12112657
- FBXW7: green, (monoallelic; Developmental delay, hypotonia, and impaired language, MIM# 620012; Wilms tumour predisposition) PMID:33057194 PMID:30885698
- F10: green, (biallelic; Factor X deficiency, MIM# 227600; MONDO:0009212) PMID:2790181 PMID:2567188
- DUSP6: red, (monoallelic; Hypogonadotropic hypogonadism 19 with or without anosmia - MIM#615269) PMID:23643382 PMID:39809967
- COL12A1: green, (both monoallelic and biallelic; Myopathic EDS; Bethlem myopathy 2 MIM#616471) PMID:28306229 PMID:31273343
- COL5A2: green, (monoallelic; Ehlers-Danlos syndrome, classic type, 2 MIM#130010) PMID:20301422
- IRF9: amber, (biallelic; Immunodeficiency 65, susceptibility to viral infections	618648) PMID:30826365 PMID:30143481
- MTNAP1 (mitochondrial nucleoid associated protein 1): amber, (biallelic; Mitochondrial disease, MONDO:0044970) PMID:41720819
- EIF3B: green, (monoallelic; Syndromic disease (MONDO:0002254), EIF3B-related) PMID:41033306
- PLCG2 (phospholipase C gamma 2): green, (monoallelic; Common variable immunodeficiency; Autoinflammation, antibody deficiency, and immune dysregulation syndrome MIM#614878) PMID:31853824 PMID:32671674
- TFCP2L1: amber, (biallelic; Inherited renal tubular disease, MONDO:0015962, TFGP2L1-related) PMID:40569305 PMID:33097957
- TCF3: green, (both monoallelic and biallelic; Agammaglobulinaemia 8, autosomal dominant, MIM# 616941; Agammaglobulinaemia 8B, autosomal recessive, MIM# 619824) PMID:24216514 PMID:28532655
- ZNF3: red, (biallelic; Hydrocephalus; cleft palate) PMID:32732226
- SEL1L: green, (biallelic; Neurodevelopmental disorder with hypotonia, poor growth, dysmorphic facies, and agammaglobulinaemia, MIM# 621068; Neurodevelopmental disorder with poor growth, )
- CLPB: green, (both monoallelic and biallelic; 3-methylglutaconic aciduria, type VII, with cataracts, neurologic involvement and neutropaenia, MIM# 616271; 3-methylglutaconic aciduria, type VIIA, autosomal d) PMID:25597510 PMID:34140661
- NDE1: green, (biallelic; Microcephaly with lissencephaly and/or hydranencephaly, MONDO:0700116) PMID:30637988
- SNRPE: green, (monoallelic; Hypotrichosis 11; OMIM #615059) PMID:31671093 PMID:23246290
- CYP2R1: green, (biallelic; Rickets due to defect in vitamin D 25-hydroxylation deficiency MIM#600081) PMID:15128933 PMID:28548312
- LRRC8A: red, (unknown)
- ATP2A2: green, (monoallelic; Acrokeratosis verruciformis MIM#101900; Darier disease MIM#124200) PMID:39970126
- CBLIF: green, (biallelic; Intrinsic factor deficiency MIM#261000; Disorders of cobalamin absorption, transport and metabolism) PMID:27604308 PMID:14695536
- KIF26B (kinesin family member 26B): red, (monoallelic; Multiple congenital anomalies MONDO:0019042, KIF26B-related) PMID:30151950
- MIR936: red, (unknown)
- POF1B (POF1B actin binding protein): amber, (x-linked; Premature ovarian failure 2B, MIM# 300604) PMID:16773570 PMID:25676666
- PRPF4: green, (monoallelic; Retinitis pigmentosa 70, MIM# 615922) PMID:24419317 PMID:25383878
- GALNT2: green, (biallelic; Congenital disorder of glycosylation MONDO:0015286) PMID:32293671
- CLDN11: green, (monoallelic; Hypomyelinating leukodystrophy-22, MIM#619328) PMID:33313762
- MAFA (MAF bZIP transcription factor A): green, (monoallelic; Insulinomatosis and diabetes mellitus, OMIM #:147630) PMID:29339498
- TMEM63A: green, (monoallelic; Leukodystrophy, hypomyelinating, 19, transient infantile, MIM#	618688) PMID:31587869
- MYO1A: red, (biallelic)
- CCDC141: amber, (monoallelic; congenital hypogonadotropic hypogonadism, MONDO:0015770, CCDC141-related) PMID:27014940 PMID:28324054
- BRAP: red, (monoallelic; Pulmonary arterial hypertension) PMID:30703135
- CST6: green, (biallelic; Ectodermal dysplasia 15, hypohidrotic/hair type MIM#618535) PMID:30425301 PMID:36371786
- KL: amber, (unknown; Tumoral calcinosis, hyperphosphatemic, familial, 3 MIM#617994; Hyperphosphatemia) PMID:17710231 PMID:31013726
- KCNC2: green, (monoallelic; Developmental and epileptic encephalopathy 103, MIM# 619913) PMID:32392612 PMID:31972370
- DDX3Y: green, (other; Azoospermia, MONDO:0100459, DDX3Y-related) PMID:36997603
- PRKAR1B: green, (monoallelic; Marbach-Schaaf neurodevelopmental syndrome MIM#619680; Global developmental delay) PMID:25414040
- IL2RA: green, (biallelic; Immunodeficiency 41 with lymphoproliferation and autoimmunity, MIM# 606367) PMID:9096364 PMID:17196245
- FBXO28: green, (monoallelic; Developmental and epileptic encephalopathy 100, MIM# 619777) PMID:33280099
- TGDS (TDP-glucose 4,6-dehydratase): green, (biallelic; Catel-Manzke syndrome, MIM# 616145) PMID:25480037
- GATC: red, (biallelic; Mitochondrial cardiomyopathy; inborn mitochondrial metabolism disorder MONDO:0004069) PMID:30283131
- MPC1: green, (biallelic; Mitochondrial pyruvate carrier deficiency, MIM# 614741) PMID:22628558 PMID:34873722
- MPIG6B: green, (biallelic; Thrombocytopenia, anemia, and myelofibrosis, MIM#	617441) PMID:31276734 PMID:29898956
- ROM1 (retinal outer segment membrane protein 1): green, (monoallelic; Retinitis pigmentosa 7, digenic form, MIM# 608133) PMID:32036094 PMID:8202715
- SOX11: green, (monoallelic; Intellectual developmental disorder with microcephaly and with or without ocular malformations or hypogonadotropic hypogonadism, MIM# 615866; Congenital abnorma) PMID:29459093 PMID:24886874
- USP45: green, (biallelic; Leber congenital amaurosis; retinal dystrophy) PMID:30573563
- UNC45B: green, (biallelic; Myofibrillar myopathy 11, MIM# 619178; Progressive Myopathy with Eccentric Cores) PMID:33217308
- COL10A1: green, (both monoallelic and biallelic; Metaphyseal chondrodysplasia, Schmid type, MIM#156500) PMID:15880705 PMID:31633898
- DHRS3 (dehydrogenase/reductase 3): amber, (biallelic; Craniosynostosis-scoliosis syndrome, MIM# 621499) PMID:40519748
- SEC24D: green, (biallelic; Cole-Carpenter syndrome 2, MIM# 616294) PMID:30462379 PMID:27942778
- POU5F1: red, (monoallelic; Primary ovarian insufficiency MONDO:0005387, POU5F1-related) PMID:21273125
- DAAM2: green, (both monoallelic and biallelic; Nephrotic syndrome, type 24, MIM# 619263; steroid-resistant nephrotic syndrome (SRNS)) PMID:33232676 PMID:38860410
- ABL1: green, (both monoallelic and biallelic; Congenital heart defects and skeletal malformations syndrome MIM#617602; Human ABL1 Deficiency Syndrome (HADS)) PMID:30855488
- NDUFAF8: green, (biallelic; Leigh syndrome) PMID:31866046
- WNT1: green, (both monoallelic and biallelic (but biallelic mutations cause a more severe disease form); Osteogenesis imperfecta, type XV, MIM# 615220; Osteoporosis MONDO:0005298) PMID:23499309 PMID:23499310
- CNOT3: green, (monoallelic; Intellectual developmental disorder with speech delay, autism, and dysmorphic facies, MIM# 618672) PMID:31201375
- DUX4: red, (monoallelic; Fascioscapulohumeral muscular dystrophy, MIM#158900)
- CHMP4B (charged multivesicular body protein 4B): green, (monoallelic; Cataract 31, multiple types MIM#605387) PMID:34722561 PMID:17701905
- BCL11A: green, (monoallelic; Dias-Logan syndrome, MIM# 617101) PMID:27453576 PMID:32903878
- SLC25A26: green, (biallelic; Combined oxidative phosphorylation deficiency 28, MIM# 616794) PMID:26522469
- PIK3CG: green, (biallelic; Immunodeficiency 97 with autoinflammation, MIM#	619802; Immune dysregulation) PMID:32001535 PMID:31554793
- NR2E1: red, (unknown)
- SACS (sacsin molecular chaperone): green, (biallelic; Spastic ataxia, Charlevoix-Saguenay type MIM#270550)
- DLC1: green, (biallelic; Nephrotic syndrome MONDO:0005377) PMID:29773874
- TEP1: amber, (monoallelic; Cerebral palsy, MONDO:0006497, TEP1-related) PMID:34543729
- CASP14: amber, (biallelic; Ichthyosis, congenital, autosomal recessive 12 MIM#617320) PMID:27494380 PMID:23014340
- ACADVL: green, (biallelic; VLCAD deficiency, MIM# 201475)
- CILK1: green, (biallelic; Endocrine-cerebroosteodysplasia (MIM#612651)) PMID:19185282 PMID:27069622
- NDUFAF4: green, (biallelic; Mitochondrial complex I deficiency, nuclear type 15 - MIM#618237) PMID:32949790 PMID:28853723
- CEP152: green, (biallelic; Microcephaly 9, primary, autosomal recessive, MIM# 614852; MONDO:0013923) PMID:20598275 PMID:22775483
- SEMA6B: green, (monoallelic; Progressive myoclonic epilepsy; Intellectual disability, MONDO:0001071, SEMA6B related) PMID:32169168 PMID:35604360
- KLF10: red, (monoallelic; Hypertrophic cardiomyopathy MONDO:0005045, KLF10-related) PMID:22234868
- CFHR3: green, (both monoallelic and biallelic; {Hemolytic uremic syndrome, atypical, susceptibility to} MIM#235400) PMID:32424742
- JAK3: green, (biallelic; SCID, autosomal recessive, T-negative/B-positive type MIM# 600802) PMID:14615376 PMID:11668610
- ETF1: red, (unknown)
- BCHE: green, (biallelic; Butyrylcholinesterase deficiency, MIM# 617936)
- IFT52: green, (biallelic; Short-rib thoracic dysplasia 16 with or without polydactyly, MIM# 617102) PMID:26880018 PMID:27466190
- SCN3B: amber, (biallelic; Neurodevelopmental disorder, MONDO:0700092, SCN3B-related)
- TNPO3: green, (monoallelic; Muscular dystrophy, limb-girdle, autosomal dominant 2, MIM# 608423) PMID:23667635 PMID:23543484
- NLRP7 (NLR family pyrin domain containing 7): green, (both monoallelic and biallelic; Hydatidiform mole, recurrent, 1 - MIM#231090; Oocyte/zygote/embryo maturation arrest 25, MIM# 621471) PMID:37148315 PMID:23201303
- IGF1: green, (both monoallelic and biallelic (but biallelic mutations cause a more severe disease form); Growth retardation with deafness and mental retardation due to IGF1 deficiency, MIM # 608747) PMID:8857020 PMID:15769976
- MRPL49: green, (biallelic; Combined oxidative phosphorylation deficiency 60, MIM# 621195) PMID:39417135
- DLEC1: red, (unknown)
- KRT12: green, (monoallelic; Meesmann corneal dystrophy 1, MIM# 122100) PMID:9171831 PMID:22174841
